# MAPK cascade (GO:0000165)

Organism: Caenorhabditis elegans
Source: WormEnrichr library GO Biological Process AutoRIF Predicted zscore
Set type: genes predicted for the term from their co-expression with genes already linked to it

Genes (200):
W06H8.6, twk-2, jmjd-3.1, unc-2, sol-1, F57A8.1, F26F12.3, gar-3, sipa-1, che-12, mpz-1, nhr-88, nrx-1, zfp-1, C34F6.10, gfrl-1, egl-44, dgk-1, mapk-15, atgp-1, ldb-1, gpb-1, frm-3, Y64G10A.7, shn-1,
pac-1, din-1, exc-7, H10E21.5, rgs-6, F10E7.9, ilcr-1, unc-80, smp-1, unc-103, unc-36, sad-1, K09F5.6, Y47A7.2, rpm-1, DH11.5, egl-8, nhr-1, syd-1, gid-2, unc-14, ckr-2, egl-10, grk-1, unc-41,
zag-1, unc-18, daf-5, cpna-5, vhp-1, F28C1.3, unc-49, cfi-1, klc-2, unc-44, T28D6.4, rbf-1, nhr-3, mfsd-6, cest-19, unc-73, abts-3, qui-1, dop-5, gpa-7, F21D12.3, nfki-1, M02E1.1, jnk-1, mig-39,
syg-1, egl-30, marc-5, nlr-1, gar-2, rgs-1, sup-37, mef-2, egl-2, F32B5.7, lin-59, ckk-1, max-1, hif-1, tag-278, tag-180, R04E5.8, slo-1, ccb-1, F28E10.1, zoo-1, dsh-1, sma-9, camt-1, lgc-39,
hlh-30, kin-29, spv-1, unc-77, acy-1, fmil-1, cla-1, T12A7.2, pde-4, bug-1, ptp-1, T13H5.1, T14B1.1, jac-1, B0198.3, unc-9, K05F1.6, Y54G2A.26, ctbp-1, unc-79, nca-2, dyc-1, unc-53, daf-19, gbb-1,
F54E4.3, kin-1, ZK287.1, K02A6.3, rig-3, vab-3, inx-1, fln-2, C02B10.3, pitp-1, nlg-1, unc-104, unc-13, pef-1, pqn-18, pdfr-1, unc-70, mnk-1, magu-2, plx-2, F33G12.6, miz-1, unc-43, apl-1, Y97E10AR.1,
C26D10.6, sem-4, tax-6, W03G11.4, C11E4.6, dep-1, trk-1, Y73F8A.5, lev-10, rpy-1, unc-7, dlk-1, dyn-1, pkc-1, ZK265.7, clip-1, unc-16, unc-83, mig-38, jip-1, unc-10, hda-4, tom-1, kin-2, dip-2,
ptp-3, C29H12.6, Y43F8C.3, gpcp-1, wdfy-3, bam-2, nep-11, aex-3, C35E7.4, che-3, unc-1, nep-26, let-526, lin-14, olrn-1, madd-2, nep-21, ddr-2, zfh-2, plc-1, spc-1, egl-19, F43B10.1, tpa-1, jph-1
